# PMC7299409 F5

Organism: Homo sapiens
Source: Enrichr library PFOCR Pathways 2023
Set type: genes read from a pathway figure of a published paper
Resource: https://pfocr.wikipathways.org/

Genes (10):
ATF1-PS NF1 YY1 BRAF ATF1 EBP TBP ATF2 AXL JUN

Study: PMC7299409
